telomeric D-loop disassembly
Bos taurus, Gene Ontology annotations

A telomere loop disassembly process that results in the disassembly of telomeric D-loops. A telomeric D-loop is a three-stranded DNA displacement loop that forms at the site where the telomeric 3' single-stranded DNA overhang (formed of the repeat sequence TTAGGG in mammals) is tucked back inside the double-stranded component of telomeric DNA molecule, thus forming a t-loop or telomeric-loop and protecting the chromosome terminus.

Identifier: GO:0061820
Parent terms: is a telomeric loop disassembly
Aspect: biological process
Evidence codes: IBA biological aspect of ancestor; IEA electronic annotation

Genes annotated directly (1):
- TERF2 (telomeric repeat binding factor 2): involved in, IBA

Genes annotated directly: involved in, IEA (5):
RECQL4, WRN, SLX4, BLM, POT1
